Structure: palatal rugae mesenchyme
Species: Mus musculus
Database: Alliance of Genome Resources curated wild-type expression
Identifier: EMAPA:35641
Parent terms: is a oral region mesenchyme; part of palatal rugae
Aspect: anatomical structure

Genes expressed here (16):
- Anp32b (acidic nuclear phosphoprotein 32 family member B): (TS23, immunohistochemistry) PMID:14703996
- Foxf2 (forkhead box F2): (TS22, RNA in situ) PMID:27180663; (TS23, RNA in situ) PMID:27180663
- Meox2 (mesenchyme homeobox 2): (TS23, RNA in situ) PMID:29209830; (TS22, RNA in situ) PMID:29209830
- Ror2 (receptor tyrosine kinase-like orphan receptor 2): (TS22, RNA in situ) PMID:31226309
- Fgfr1 (fibroblast growth factor receptor 1): (TS22, RNA in situ) PMID:20348033
- Wnt5a (WNT family member 5A): (TS22, RNA in situ) PMID:31226309
- Spry4 (sprouty RTK signaling antagonist 4): (TS22, RNA in situ) PMID:20348033
- Foxf1 (forkhead box F1): (TS23, RNA in situ) PMID:27180663
- Bmp4 (bone morphogenetic protein 4): (TS22, RNA in situ) PMID:7589793
- Ptch2 (patched 2): (TS22, RNA in situ) PMID:31226309
- Jag1 (jagged 1): (TS22, RNA in situ) PMID:9108364
- Gli2 (GLI-Kruppel family member GLI2): (TS22, RNA in situ) PMID:31226309
- Fgf10 (fibroblast growth factor 10): (TS22, RNA in situ) PMID:20348033
- Ptch1 (patched 1): (TS22, RNA in situ) PMID:31226309
- Shox2 (SHOX homeobox 2): (TS22, RNA in situ) PMID:29209830; (TS23, RNA in situ) PMID:29209830
- Gli1 (GLI-Kruppel family member GLI1): (TS23, RNA in situ) PMID:34353359; (TS22, RNA in situ) PMID:31226309
